microRNA set: ERC1
Species: Homo sapiens
Database: miEAA, NPInter mature

microRNAs (11):
hsa-miR-1229-3p, hsa-miR-1236-3p, hsa-miR-17-3p, hsa-miR-221-3p, hsa-miR-29a-3p, hsa-miR-29b-2-5p, hsa-miR-29c-3p, hsa-miR-320b, hsa-miR-4267, hsa-miR-4272, hsa-miR-511-5p
